mitochondrial electron transport cytochrome c to oxygen
Homo sapiens, miEAA, miRPathDB GO Biological process mature

microRNAs (3):
- hsa-let-7b-5p
- hsa-let-7c-5p
- hsa-miR-3146
